Organism: Xenopus tropicalis
Source: Gene Ontology annotations
Aspect: molecular function
Evidence codes: IBA biological aspect of ancestor; IEA electronic annotation

Genes annotated directly (3):
- metap1 (methionyl aminopeptidase 1): enables, IEA; IBA
- metap1d (methionyl aminopeptidase type 1D (mitochondrial)): enables, IEA; IBA
- rnpep (arginyl aminopeptidase (aminopeptidase B)): enables, IEA; IBA

Genes annotated directly: enables, IEA (9):
aopep, lap3, lta4h, metap2, npepl1, pepd, xpnpep1, xpnpep2, xpnpep3

Genes annotated directly: enables, IBA (8):
trhde, npepps, anpep, rnpepl1, erap1, lnpep, lvrn, enpep

GO term: metalloaminopeptidase activity
Catalysis of the hydrolysis of a single N-terminal amino acid residue from a polypeptide chain by a mechanism in which water acts as a nucleophile, one or two metal ions hold the water molecule in place, and charged amino acid side chains are ligands for the metal ions.
Identifier: GO:0070006
Parent terms: is a aminopeptidase activity; is a metalloexopeptidase activity
